# polycystic liver disease 2

Organism: Homo sapiens
Source: Rat Genome Database disease ontology annotations
Evidence codes: IAGP association of genotype and phenotype

A liver disease characterized by the presence of multiple liver cysts resulting from structural changes in the biliary tree during development that has material basis in heterozygous mutation in the SEC63 gene on chromosome 6q21.

Genes annotated directly (1):
- SEC63 (SEC63 protein translocation regulator): IAGP from ClinVar; IAGP from OMIM; IAGP PMID:15133510; 4 more

Identifier: DOID:0060975
Synonyms: PCLD2; polycystic liver disease 2 with or without kidney cysts; SEC63-RELATED CONDITION
Parent terms: is a polycystic liver disease
